# MP:0004608 abnormal cervical axis morphology

Organism: Mus musculus
Source: Enrichr library MGI Mammalian Phenotype 2017
Set type: genes associated with a phenotype

Genes (19):
- Col10a1 (collagen, type X, alpha 1)
- Fgfr1 (fibroblast growth factor receptor 1)
- Fstl1 (follistatin-like 1)
- Hoxb (homeobox B cluster)
- Hoxb4 (homeobox B4)
- Hoxd3 (homeobox D3)
- Hoxd4 (homeobox D4)
- Kmt2a (lysine (K)-specific methyltransferase 2A)
- Tbx1 (T-box 1)
- Mbtd1 (mbt domain containing 1)
- Mllt3 (myeloid/lymphoid or mixed-lineage leukemia; translocated to, 3)
- Nkx3-2 (NK3 homeobox 2)
- Pax1 (paired box 1)
- Pkdcc (protein kinase domain containing, cytoplasmic)
- Psip1 (PC4 and SFRS1 interacting protein 1)
- Ring1 (ring finger protein 1)
- Ski (ski proto-oncogene)
- Tbx15 (T-box 15)
- Tenm4 (teneurin transmembrane protein 4)
